# GOBP_CELL_CYCLE_CHECKPOINT_SIGNALING

Organism: Mus musculus
Source: MSigDB 2026.2.Mm, GO biological process

cell cycle checkpoint signaling

Members (188):
Tti1, Topbp1, Dusp1, Nbn, Cdc5lrt9, Timeless, Prkdc, Dtx3l, Mbtps1, Fem1b, Clock, D7Ertd443e, Incenp, Ccnd1, Ier3, Nabp2, Gen1, Bard1, Bub3, Cep192, Cul4a, Nuf2, Knl1, Cep63, Ufl1,
Tsnax, Fbxo31, Plk3, Pabir1, Fbxo4, Lcmt1, Tiprl, Cdt1, Trip13, Hormad2, Ptpn11, Ints7, Klhl22, Haspin, Wdr76, Rint1, Tpr, Apc, Blm, Ttk, Taok1, Rad9b, Birc5, Foxn3, Babam2,
Hus1, Psmg2, Rad17, Trp53, Mapk14, Nae1, Prpf19, Cdc5l, Creb3l1, Hus1b, Rnf168, Kntc1, Inip, Brca2, Rad51, Foxo4, Nsun2, Xrcc3, Cdc5lrt8, Rnaseh2b, Ska3, Usp44, Mad2l1bp, Prpf4b, Ska1,
Zfy2, Sde2, Etaa1, Zwint, Brcc3dc, Ik, Ndc80, Rpa2, Spc24, Rad50, Atr, Trim39, Aurkb, Bub1b, Wac, Usp28, Parp9, Cdc14b, Ppp1r10, Nabp1, Zfp207, Brca1, Cdkn1a, Setmar, Triap1,
Abraxas1, Dna2, Cdk5rap3, Dync1li1, Mad1l1, Fancd2, Anapc15, Chmp4c, Hormad1, Mrnip, Cdk1, Tipin, Spdl1, Msh2, Syf2, Spc25, Khdc3, Mus81, Tex14, Rfwd3, Nop53, Taok3, Cdk5rap2, Ercc6, Bub1,
Eme2, Atm, Ccar2, Mad2l1, Rhno1, Gnb1l, Mbd4, Brcc3, Arhgap33os, E2f1, Chek1, Gigyf2, Zfyve19, Brsk1, Cry1, Dot1l, Donson, Fzr1, Rad9a, Zw10, Trp53bp1, Dtl, Eif2ak4, Trex1, Clspn,
Ccng1, Cdc20, Rad1, Mdc1, Ticrr, Lyn, H2ax, Mre11a, Hinfp, Plk1, Taok2, Brd4, Atf2, Chfr, Mbtps2, Xpc, Rps27l, Ccnb1, Zfp830, Muc1, Dgkz, Vps4a, Nek11, Chek2, Ints3,
Prap1, Babam1, Eme1, Stk38, Cenpe, Rbbp8, Prox1, Atrip, Uimc1, Nek1, Map3k20, Cdca8, Zwilch

Exact source: GO:0000075
